NEK1 (NIMA related kinase 1)
Homo sapiens, KEA3, PhosphoSitePlus 2021 library

Content: substrates from PhosphoSitePlus

Substrates (5):
ME1, VDAC1, VHL, NDC80, RAD54L
